Organism: Mus musculus
Source: miEAA, miRWalk Pathways mature

microRNAs (1):
mmu-miR-96-5p

microRNA set: WP1264 Estrogen metabolism
